# spinal muscular atrophy

Organism: Homo sapiens
Source: Harmonizome dataset DISEASES Text-mining Gene-Disease Association Evidence Scores
Set type: disease
Association: gene-disease associations from automated text-mining of biomedical literature
Measurement: association by text-mining

A motor neuron disease that is a degenerative neuromuscular disease characterized by motor neuron degeration. (Human Disease Ontology, DOID_12377)

Genes (175):
SMN2, SMN1, AR, NAIP, IGHMBP2, DDX20, HNRNPA1, COIL, GEMIN4, SERF1A, SERF1B, GEMIN5, HNRNPR, MYPOP, TAF9, SPECC1, STRAP, PPP4R2, PLS3, GTF2H2, HNRNPDL, HTT, KHDRBS1, SRSF1, HNRNPC,
MAP1B, AFF2, ZPR1, GEMIN6, VRK1, PHAX, TIMM50, GEMIN8, DCPS, NOP58, DNAJB2, TMF1, CHODL, EFHC2, FBLL1, SVIL, UBA1, ARHGAP22, LIX1, ZKSCAN3, GEMIN7, ATP6V1B2, COX5B, PFN2, ANKS1B,
APPL1, ATXN1, SV2C, BICD2, BICD1, TRA2B, SCO2, TRPV4, HEXA, NRXN2, DNAJB1, YIPF1, SARNP, SRSF9, CHML, EMX1, TFEB, HDAC9, HNRNPM, NOP56, ARHGEF9, TARDBP, U2AF2, ATXN3, IGFALS,
SLC23A2, HSPA4, NEXN, TRIM63, CREBBP, CDK2AP1, IGF2BP1, SLC23A1, GLE1, DHRS2, CBS, PRMT2, CFAP410, DDX47, PFN1, SRSF3, HDAC6, MN1, ACTB, G3BP1, NNAT, PEX1, DOT1L, TGFB1, GTF2H4,
BSN, FBXO32, RAN, ACTG1, MYL12A, ST13, CARM1, HNRNPU, FKTN, ZFX, GDA, FST, PABPC1, USP9X, ZFY, HDAC5, DBN1, SYT1, NALF2, SOD2, MSTN, DNAJA1, ASAH1, AHI1, SLC1A2,
GJA5, AGO2, GPR162, HTN3, GBE1, ROM1, CKMT1A, CKMT2, CKMT1B, SYP, CKB, CA3, COL6A1, SGCD, ACTA1, SLC1A3, CKM, OGT, SGCA, HEXB, FOXP2, GRB2, SCN5A, PMP22, LDB3,
PKLR, CAMP, GRP, PKM, ATN1, CELF1, ATXN7, CLCN1, NR3C1, SOD1, NTF4, NDP, MBNL1, PTMS, ISL1, GDNF, CST7, ERN1, SCN4A, HSF1, ATF6, HSD17B1P1, HSP90AA1, DNAH8, GJB1
